Organism: Homo sapiens
Source: CellMarker 2.0
Tissue: Colon
Condition: normal

Marker genes (5):
- KI67: experiment (PMID 31753849)
- PCNA (proliferating cell nuclear antigen): experiment (PMID 31753849)
- MCM5 (minichromosome maintenance complex component 5): experiment (PMID 31753849)
- TOP2A (DNA topoisomerase II alpha): experiment (PMID 31753849)
- CCNA2 (cyclin A2): experiment (PMID 31753849)

Cell type: Transit-amplifying cell, Colon
Cell Ontology: CL:0009010
Papers: Single-cell transcriptome analysis reveals differential nutrient absorption functions in human intestine. The Journal of experimental medicine 2019 (PMID 31753849)
